Structure: peripheral nervous system
Species: Drosophila melanogaster
Database: Alliance of Genome Resources curated wild-type expression
Description: The outer parts of the nervous system that perform sensory and motor functions.
Identifier: FBbt:00005098
Parent terms: is a organ system subdivision; part of nervous system
Child terms with annotated genes: PNS glial cell (122); rhabdomere (25); nerve (130); neuromuscular junction (122); eo neuron (179); multidendritic neuron (102); chordotonal neuron (128); adult peripheral nervous system (315); larval peripheral nervous system (351); olfactory receptor neuron (148); adult hygrosensory neuron Ir68a (2); larval pharyngeal gustatory receptor neuron (46); gustatory receptor neuron of terminal organ (41); gustatory receptor neuron of the ventral organ (3); larval gustatory receptor neuron of the ventral pharyngeal sense organ (11); gustatory receptor neuron of the adult pharynx (26); gustatory receptor neuron of the labellum (25); adult hygrosensory neuron Ir40a (4)
Further genes annotated only to more specific terms: 870

Genes expressed here (61):
- Appl (beta amyloid protein precursor-like): (pharate adult stage P12, transcript expression) PMID:2127912; (first instar larval stage, transcript expression) PMID:2127912; 42 more
- dap (dacapo): (embryonic stage, RNA in situ) PMID:8980229; (embryonic stage, RNA in situ) PMID:8980230; 1 more
- Dab (Disabled): (embryonic stage, immunohistochemistry) PMID:7680635
- Gli (Gliotactin): (larval stage, immunohistochemistry) PMID:7539719
- sd (scalloped): (embryonic stage 12, RNA in situ) PMID:1547938; (embryonic stage 14, in situ reporter) PMID:1547938; 14 more
- Delta (delta): (embryonic stage, transcript expression) PMID:16453806
- cnn (centrosomin): (embryonic stage 11, RNA in situ) PMID:8582295; (embryonic stage 11, immunohistochemistry) PMID:8582295
- esg (escargot): (embryonic stage 12, northern) PMID:1571289
- Gyc89Db (Guanylyl cyclase at 89Db): (embryonic stage 17, RNA in situ) PMID:15159437
- Ama (Amalgam): (embryonic stage 14, protein expression) PMID:3141062; (embryonic stage 13, protein expression) PMID:3141062; 3 more
- sca (scabrous): (embryonic stage, transcript expression) PMID:2125959; (embryonic stage, protein expression) PMID:2125959
- spi (spitz): (embryonic stage, RNA in situ) PMID:1644292
- mira (miranda): (embryonic stage 12, immunohistochemistry) PMID:9267025; (dorsal closure stage, immunohistochemistry) PMID:9267025; 12 more
- sv (shaven): (embryonic stage, RNA in situ) PMID:9284046
- dlg1 (discs large 1): (embryonic stage, immunohistochemistry) PMID:1651169
- SrpRalpha (Signal recognition particle receptor alpha): (embryonic stage 17, immunohistochemistry) PMID:8360279; (embryonic stage 16, immunohistochemistry) PMID:8360279
- vn (vein): (embryonic stage 17, RNA in situ) PMID:8824589; (embryonic stage 15, RNA in situ) PMID:8824589; 6 more
- Nrk (Neurospecific receptor kinase): (embryonic stage 17, northern) PMID:9115253
- CycA (Cyclin A): (embryonic stage, western) PMID:2564316
- bi (bifid): (embryonic stage, in situ reporter) PMID:12324945
- ben (bendless): (embryonic stage 15, RNA in situ) PMID:8394720; (embryonic stage 12, RNA in situ) PMID:8394720; 6 more
- RhoGEF2 (Rho guanine nucleotide exchange factor 2): (embryonic stage, in situ reporter)
- His3: (embryonic stage 13, RNA in situ) PMID:15355790; (embryonic stage 12, RNA in situ) PMID:15355790
- numb (numb): (adult stage, immunohistochemistry) PMID:8313469
- peb (pebbled): (embryonic stage 16, immunohistochemistry) PMID:15533820; (embryonic stage 15, immunohistochemistry) PMID:15533820; 1 more
- RnrS (Ribonucleoside diphosphate reductase small subunit): (embryonic stage 13, RNA in situ) PMID:10022834
- stai (stathmin): (embryonic stage 15, immunohistochemistry) PMID:11854423; (embryonic stage 16, RNA in situ) PMID:11854423; 6 more
- ITP (Ion transport peptide): (pupal stage P7, immunohistochemistry) PMID:18418898; (adult stage, immunohistochemistry) PMID:18418898; 39 more
- Cnx14D (Calnexin 14D): (embryonic stage, RNA in situ) PMID:8849894
- east (enhanced adult sensory threshold): (embryonic stage, RNA in situ) PMID:1426631; (embryonic stage, transcript expression) PMID:1426631
- Sod1 (Superoxide dismutase 1): (P-stage, immunohistochemistry) PMID:15019982; (adult stage, immunohistochemistry) PMID:15019982
- Fas2 (Fasciclin 2): (embryonic stage, immunohistochemistry) PMID:1913818
- nrm (neuromusculin): (adult stage, in situ reporter) PMID:8398154
- btd (buttonhead): (embryonic stage 13, in situ reporter) PMID:14561634; (embryonic stage 12, in situ reporter) PMID:14561634
- Btk (Bruton tyrosine kinase): (embryonic stage 14, immunohistochemistry) PMID:2498164; (embryonic stage 16, immunohistochemistry) PMID:2498164; 3 more
- B-H2 (BarH2): (embryonic stage, protein expression) PMID:1350558; (embryonic stage, transcript expression) PMID:1350558
- cpo (couch potato): (embryonic stage, protein expression) PMID:1427076
- Sdc (Syndecan): (embryonic stage 16, immunohistochemistry) PMID:8159748
- Nrx-IV (Neurexin IV): (embryonic stage 12, northern) PMID:8978610; (embryonic stage 14, northern) PMID:8978610; 6 more
- ap (apterous): (embryonic stage, RNA in situ) PMID:1349545
- B-H1 (BarH1): (embryonic stage, transcript expression) PMID:1350558; (embryonic stage, protein expression) PMID:1350558
- PCNA (Proliferating cell nuclear antigen): (embryonic stage 12, RNA in situ) PMID:10022834
- dpa (disc proliferation abnormal): (embryonic stage 11, RNA in situ) PMID:7489728; (embryonic stage 12, RNA in situ) PMID:7489728; 1 more
- E(spl)m8-HLH (Enhancer of split m8, helix-loop-helix): (embryonic stage, transcript expression) PMID:8516287
- stan (starry night): (embryonic stage 17(ii), immunohistochemistry) PMID:17321750
- arm (armadillo): (embryonic stage, immunohistochemistry) PMID:2225066
- otk (off-track): (embryonic stage 14, immunohistochemistry) PMID:1371458; (dorsal closure stage, immunohistochemistry) PMID:1371458; 5 more
- sNPF (short neuropeptide F precursor): (embryonic stage 16, immunohistochemistry) PMID:15385546; (embryonic stage 14, immunohistochemistry) PMID:15385546; 1 more
- ppk (pickpocket): (embryonic stage 17, immunohistochemistry) PMID:9425162; (third instar larval stage, in situ reporter) PMID:12956960; 2 more
- orb2 (orb2): (embryonic stage 12, immunohistochemistry) PMID:21900268
- gcm (glial cells missing): (embryonic stage, in situ reporter) PMID:7553844; (embryonic stage, in situ reporter) PMID:7553843
- CycE (Cyclin E): (embryonic stage 17, RNA in situ) PMID:8187637; (embryonic stage 11, RNA in situ) PMID:8187637; 7 more
- trn (tartan): (pupal stage, northern) PMID:8253267; (larval stage, northern) PMID:8253267
- dpn (deadpan): (embryonic stage, in situ reporter) PMID:1427077; (larval stage, protein expression) PMID:1427077; 4 more
- shi (shibire): (embryonic stage 14, RNA in situ) PMID:1478960; (embryonic stage 13, RNA in situ) PMID:1478960; 6 more
- cato (cousin of atonal): (larval stage, RNA in situ) PMID:10772796
- tok (tolkin): (embryonic stage, northern) PMID:7813777
- smid (smallminded): (pharate adult stage, in situ reporter) PMID:10235681
- Gyc88E (Guanylyl cyclase at 88E): (embryonic stage 17, RNA in situ) PMID:15159437
- elav (embryonic lethal abnormal vision): (embryonic stage 13, immunohistochemistry) PMID:1716300; (embryonic stage 15, immunohistochemistry) PMID:1716300; 1 more
- kek1 (kekkon 1): (embryonic stage, northern) PMID:8812109
